Organism: Candida parapsilosis CDC317
Source: Gene Ontology annotations
Aspect: biological process
Evidence codes: IEA electronic annotation

Genes annotated directly: acts upstream of or within, IEA (6):
GCN3 CPAR2_801550 GCN2 CPAR2_105560 SNF1 CPAR2_301250

GO term: negative regulation of TORC1 signaling
Any process that stops, prevents or reduces the frequency, rate or extent of TORC1 signaling.
Identifier: GO:1904262
Synonyms: down regulation of TORC1 signal transduction; down regulation of TORC1 signaling; down-regulation of TORC1 signal transduction; down-regulation of TORC1 signaling; downregulation of TORC1 signal transduction; downregulation of TORC1 signaling
Parent terms: is a negative regulation of TOR signaling; is a regulation of TORC1 signaling
Regulates: negatively regulates TORC1 signaling
